calcium:sodium antiporter activity
Gallus gallus, Gene Ontology annotations

Enables the transfer of a solute or solutes from one side of a membrane to the other according to the reaction: Ca2+(in) + Na+(out) = Ca2+(out) + Na+(in).

Identifier: GO:0005432
Synonyms: sodium/calcium exchanger
Parent terms: is a sodium ion transmembrane transporter activity; is a calcium:monoatomic cation antiporter activity
Child terms with annotated genes: calcium, potassium:sodium antiporter activity (5); calcium:sodium antiporter activity involved in regulation of cardiac muscle cell membrane potential (2)
Aspect: molecular function
Evidence codes: IBA biological aspect of ancestor; IEA electronic annotation; ISS sequence or structural similarity

Genes annotated directly (5):
- A0A8V0X7R9: enables, IBA; IEA
- COX16 (COX16, cytochrome c oxidase assembly homolog): enables, IEA; IBA
- SLC8A1 (solute carrier family 8 member A1): enables, IEA
- SLC8A2 (solute carrier family 8 member A2): enables, IEA; IBA
- SLC8B1 (solute carrier family 8 member B1): enables, ISS; IBA

Further genes annotated to more specific terms (5):
SLC24A5, SLC24A3, SLC24A1, SLC24A4, SLC24A2
